# GAGGCAG

Organism: Rattus norvegicus
Source: miEAA, miRBase Seed family mature

microRNAs (1):
- rno-miR-709
